# crest

Organism: Homo sapiens
Source: Harmonizome dataset GeneRIF Biological Term Annotations
Set type: biological term
Association: gene-biological term associations from literature-supported statements describing functions of genes
Measurement: association by literature curation

Genes (38):
- ANKRD13A (ankyrin repeat domain 13A)
- BAX (BCL2 associated X, apoptosis regulator)
- BCL2 (BCL2 apoptosis regulator)
- BMP7 (bone morphogenetic protein 7)
- BRAF (B-Raf proto-oncogene, serine/threonine kinase)
- CHD7 (chromodomain helicase DNA binding protein 7)
- DBH (dopamine beta-hydroxylase)
- EGF (epidermal growth factor)
- FZD3 (frizzled class receptor 3)
- GDNF (glial cell derived neurotrophic factor)
- GJA1 (gap junction protein alpha 1)
- HAND2 (heart and neural crest derivatives expressed 2)
- HOXB5 (homeobox B5)
- ITGA5 (integrin subunit alpha 5)
- KCNQ1 (potassium voltage-gated channel subfamily Q member 1)
- KCTD15 (potassium channel tetramerization domain containing 15)
- L1CAM (L1 cell adhesion molecule)
- MAPK1 (mitogen-activated protein kinase 1)
- MIR204 (microRNA 204)
- MSX1 (msh homeobox 1)
- MSX2 (msh homeobox 2)
- MYCN (MYCN proto-oncogene, bHLH transcription factor)
- NTRK3 (neurotrophic receptor tyrosine kinase 3)
- PAX7 (paired box 7)
- PDGFRA (platelet derived growth factor receptor alpha)
- PHOX2B (paired like homeobox 2B)
- RET (ret proto-oncogene)
- SEC23IP (SEC23 interacting protein)
- SHH (sonic hedgehog signaling molecule)
- SOX10 (SRY-box transcription factor 10)
- SRY (sex determining region Y)
- SS18L1 (SS18L1 subunit of BAF chromatin remodeling complex)
- TCOF1 (treacle ribosome biogenesis factor 1)
- TFAP2A (transcription factor AP-2 alpha)
- TLX2 (T cell leukemia homeobox 2)
- TP53 (tumor protein p53)
- VIP (vasoactive intestinal peptide)
- ZEB2 (zinc finger E-box binding homeobox 2)
